adult olfactory receptor neuron Or85b
Drosophila melanogaster, FlyBase phenotype annotations (phenotypic class, or the anatomical structure affected)

Adult olfactory receptor neuron (ORN) that expresses Or85b and Or85c (Benton et al., 2025). It responds to a few fruity odorants (Benton et al., 2025). It innervates antennal lobe glomerulus VM5d, bilaterally (Benton et al., 2025). It develops from an Nab precursor (Benton et al., 2025). Some of these cells have dendrites in antennal basiconic ab3 sensilla and some in ab11 sensilla (Benton et al., 2025). There are approximately 35 of these cells on each side (Benton et al., 2025).

Identifier: FBbt:00007389
Synonyms: adult ORN Or85b; odorant receptor neuron Or85b; odorant receptor neuron VM5d; ORN (Or85b); ORN_VM5d
Parent terms: is a antennal olfactory receptor neuron of basiconic sensillum; is a bilateral antennal lobe receptor neuron

Genes whose perturbation gives this phenotype (1):
- ham (hamlet): ham<1> (somatic clone) PMID:22197833
